Organism: Homo sapiens
Source: Enrichr library HMDB Metabolites
Set type: enzymes and proteins linked to a metabolite
Resource: http://www.hmdb.ca/downloads

Genes (23):
CYP19A1 CYP1A1 CYP1A2 CYP1B1 CYP2A13 CYP2A6 CYP2A7 CYP2B6 CYP2C19 CYP2C8 CYP2C9 CYP2D6 CYP2E1 CYP2F1 CYP2J2 CYP2S1 CYP3A4 CYP3A43 CYP3A5 CYP3A7 CYP4B1 CYP4X1 CYP4Z1

Gene set: 19-Hydroxyandrost-4-ene-3,17-dione (HMDB03955)
